carboxylic acid transmembrane transport (GO:1905039)
Caenorhabditis elegans, WormEnrichr library GO Biological Process AutoRIF Predicted zscore

Set type: genes predicted for the term from their co-expression with genes already linked to it

Genes (200):
K09E9.4, dop-6, tpa-1, T12A7.2, sul-2, clh-2, kvs-3, dyn-1, ZK265.7, cdka-1, kcnl-2, nlp-13, amt-3, lec-3, dgk-1, pde-4, twnk-1, seb-3, H10E21.5, T06F4.1, gbb-1, kcc-2, drn-1, nep-11, glb-24,
ZC581.9, kcnl-1, egl-21, madd-4, nep-2, glc-3, gbb-2, unc-18, unc-64, lgc-58, sue-1, mfsd-6, pdfr-1, trk-1, unc-9, F32B5.7, ncs-2, npr-10, trp-2, sipa-1, acr-19, dop-2, gpcp-1, ida-1, nssp-70,
cal-4, nanp-1, unc-104, rimb-1, ceh-18, snt-1, rab-3, ssr-2, H10D18.5, prhg-1, pde-3, npr-16, tom-1, F54C9.7, nep-26, klp-4, unc-103, plc-1, dmsr-8, W05H12.1, unc-79, DH11.5, dgk-5, cha-1, shl-1,
T07F12.4, exp-2, klu-1, F02A9.1, unc-80, mgl-2, lgc-41, cest-19, lgc-39, glb-23, unc-36, gopc-1, lgc-56, unc-58, unc-17, frpr-9, F21D12.3, unc-2, gar-1, npr-18, ccb-1, dop-3, pitp-1, F54G2.1, nlp-18,
rbf-1, C26D10.6, unc-43, glr-5, daf-37, nlp-9, mpz-1, ckr-2, amt-2, cah-6, saeg-1, nrx-1, fbxa-222, sto-6, abts-3, aat-5, nlp-1, nep-21, dop-1, nlp-14, K09H11.6, tyra-3, unc-41, srsy-2, H01G02.3,
aex-6, F28E10.1, nrsn-1, npr-7, twk-17, snt-3, mec-1, cah-2, cmk-1, cpna-5, jip-1, egl-8, pll-1, flp-18, ilcr-1, unc-7, ubc-17, C03H5.6, frm-8, T28D6.5, F20A1.4, eat-4, marc-5, cho-1, egl-2,
tax-6, camt-1, gpa-7, lim-9, kin-1, slo-2, glt-4, nlp-8, dmsr-5, inx-1, jnk-1, glb-25, ptl-1, kin-2, cat-1, B0361.4, pdf-1, lgc-50, pde-1, egl-47, avr-14, F10E7.9, npr-2, arrd-17, F19C6.3,
clip-1, VM106R.1, dop-5, gar-2, pghm-1, npr-3, dmsr-1, rgs-6, unc-10, lgc-46, snt-4, cpx-1, unc-1, cab-1, qui-1, sng-1, npr-27, ncx-4, rab-37, lev-10, flp-1, unc-13, aexr-3, unc-77, rpy-1
